Regulator: mmu-miR-669c-5p
Species: Mus musculus
Database: RegNetwork

Targets (188):
4930562F07Rik 4933430I17Rik A830018L16Rik Abca12 Acrv1 Adam22 Adipor1 Akap6 Aldoa Ankrd29 Arih1 Arl4a Ash2l Asxl2 Atp5pf B230354K17Rik B3galnt2 Bcor Brwd3 Ca1 Cabcoco1 Carmil1 Ccar2 Cdyl Ceacam20
Chga Chst1 Ciao2a Ckap5 Cnst Cntn1 Cntnap4 Cpne2 Crispld1 Csmd1 Ctsj Cyp46a1 Cyria Dbf4 Dctn6 Ddx1 Defb12 Dguok Dld Dmrtc1a Dock7 Dpt Dsc1 Dsc2 Edn2
Eif2ak3 Elf2 Etaa1 Etf1 Fam110b Fbxl7 Fezf1 Fgf12 Fhod3 Fkbp3 Foxk1 Fubp1 Gak Gcn1 Ghrh Gjd2 Gm9 Gnas Gpatch11 Gphn Gprc5d Grik1 Grp Gspt1 Herc4
Hgf Hmgb2 Hoxa4 Hsph1 Htr2b Igbp1 Isca2 Itgad Itgb1bp1 Kcmf1 Kcnk10 Kif21b Kif2a Kif4 Knstrn Krt16 Lair1 Lce1m Lepr Lrch3 Lrp1 Lrrc28 Lrrtm2 Ly6f Maml2
Mapk10 Mast1 Mcf2l Meis1 Memo1 Mindy2 Mitf Morc3 Ms4a7 Msra Mstn Mtus2 Myb Naip1 Nampt Ncbp1 Ndc1 Neurod6 Nkx2-3 Nr3c2 Nrip1 Nup35 Nxf3 Ormdl2 Osbpl6
Palm3 Paqr3 Pcp4 Phykpl Pla2g10 Porcn Pp2d1 Ppp1r3a Prl3a1 Prmt8 Psg22 Ptprr Ptx3 Rad54l2 Rbms3 Rcn2 Rere Rfx7 Rgs20 Ropn1 Scaf11 Sdhaf4 Sec24a Serpinb9f Sigmar1
Sis Slain1 Slc22a4 Slc33a1 Slitrk3 Sorbs2 Sp110 Sp3 Spink6 Spmip6 Spry2 Ssxb1 Ssxb10 Ssxb13 Ssxb2 Stau2 Surf2 Svil Tdrkh Tes Tex55 Tjp2 Tmem44 Tnc Tnrc6a
Traf3ip3 Trim34a Trpc1 Tsc22d4 Usp18 Usp8 Vps13d Vps35 Wtap Yae1d1 Ywhah Zeb2 Zfand6
